Transcription factor: IKZF3 (IKAROS family zinc finger 3)
Species: Homo sapiens
Database: ChEA3 tissue library, ovary
Content: genes co-expressed with the factor in samples of this tissue

Co-expressed genes (300):
POLR3C, AC138517.6, CCDC30, MTCO3P17, SETP11, MPHOSPH8, RP11-332O19.2, COX6CP8, BNIP3P29, AL121657.4, FAM133CP, RPL5P18, AC006328.1, AC012005.2, RP11-204E4.4, RP13-93L13.1, THAP12P2, FARSBP1, HIGD1C, HNRNPA1P73, ZNF736P8Y, RPS3AP46, CTA-415G2.2, RP11-310H4.6, MTND1P34,
RP11-42O15.2, CTAGE11P, RP3-415N12.1, NPM1P28, TERF1P1, OR4A14P, RP11-5A11.2, RP11-2G17.1, AC023128.2, OR7E117P, CDCA3, RP11-257I8.1, RP11-317B7.2, SETP22, RP11-18B3.3, RP11-107K17.2, AC005776.1, ETF1P1, RPL21P32, BTBD10P2, AC092106.1, ETV3L, MTND2P40, PPATP1, RP11-365D23.4,
RP11-744D14.1, HNRNPA1P11, RPL12P14, ZFP30, AGGF1P3, GPX1P2, HORMAD1, DCAF13P3, RPL31P58, RP11-102M11.1, RP11-1217F2.9, IL6STP1, RAB41, HNRNPKP3, RP11-481A20.10, HNRNPA1P36, RP11-382H24.2, HNRNPA1P37, AC139103.1, RP11-478B9.3, ZNF507, RP11-365O16.5, AC009963.6, MTA3, RP11-484D2.3,
RP11-359H18.2, AC124914.3, RPL31P7, CPLANE1, LSMEM1, HNRNPCP8, RP11-22B10.3, IL33R, CBX3P5, AC126544.4, TLK1P1, RP6-24A23.6, KRABD2, ERMN, CTD-2083E4.5, RPL21P129, RP11-1074O12.1, RP11-302F12.2, GMEB1, HNRNPA1P13, B3GAT2, RP3-405J10.5, AC105402.2, TAS2R19, CNOT6LP1,
MTND4P13, AC007326.9, SCG3, RP11-252O18.3, DUTP2, RPL12P4, RPS10P3, CYP3A7-CYP3A51P, RP11-193I22.2, ZNF849P, SEL1L2, GSX2, NTSR2, SEPTIN14P12, HNRNPDP1, UBTFL9, AC004019.10, CDK20, RPL17P26, NF1P12, SETP20, RP11-616M17.1, PARP15, SETP3, RP11-474L11.5,
RP11-531F16.3, KRTAP4-1, IMMP1LP1, FSD2, KIF5B, FZD4, TAS2R63P, CTAGE16P, RP11-47I22.4, RPL17P20, VSX2, RPL5P17, BCORP1, PFN1P2, AP000866.1, RPL21P127, OPRD1, CUL4AP1, AC079248.1, HNRNPA1P12, SLC9A7, RHOXF2B, RPS3AP39, RPS13P2, RNF144A,
LHFPL5, RP11-9D8.1, RAB39A, HSPA8P11, SETP5, CALM2P4, HNRNPA1P43, CTC-463N11.1, TYW3, UBE2V1P2, RP4-714D9.4, USP9YP21, SPP2, DORIP1, SLC16A6P1, HSPA8P18, RP11-927P21.5, RP11-58A17.2, SETP14, CCDC13, MTND4LP5, SLC25A52, RP1-190J20.2, RP11-557F20.2, E2F6P4,
DYNLT2, PDCL3P4, SETP21, BAZ2B, MED6, NOTCH2NLA, NDUFB9P2, HMGB3P15, U91328.2, NPM1P48, ZNF285, ZNF44, RP11-729L2.2, PIK3CG, ADAP1, GPR171, RP11-206F17.2, RP11-56B16.2, NDE1, RP11-39C10.1, HSP90B3P, RPS4XP1, OR7E33P, RP11-673D15.9, MTND6P4,
RP11-446E9.1, RP11-815J4.6, SHISA9, LDHBP2, C9orf152, KRT8P22, HNRNPA1P52, ARF1P2, NEXN, LGI2, RP11-430L17.1, RP11-673D15.8, HAUS6P1, HTATSF1P1, ZNF37A, CTD-2542C24.14, HNRNPA3P8, THAP12P3, KIAA1143, RPL12P17, PLEKHA4, CSNK2A3, PNMA5, HOXD10, RP11-561N12.2,
TOMM20L, ZNF85, STK10, SETSIP, NKAPP1, RPL9P25, EIF2S2P2, KRT8P9, KCNK2, ANKRD62P1, HNRNPA1P15, RAB13, COA1, RPS4XP13, TRAPPC3L, OCLM, MTND1P10, RMI1, NPM1P24, VN1R81P, RP11-114G11.3, PLAA, KCNJ6, AC110615.1, ANKRD12,
ZNF682, ANGEL2, HSPA14, RPL12P33, RP11-382N13.1, AC091493.1, RP5-928E24.4, FAM186A, IKZF2, FBXL2, SRD5A1, AC008280.1, RP11-1217F2.22, ICE2, RPS4XP17, RP5-1132H15.3, TSNAX-DISC1, PSMD10P1, PIGB, DGCR5, OTUD3, RPS15AP10, RRN3P1, JADE2, PPIEL,
AP002962.1, RP11-536C10.3, ZCCHC9, RPL12P15, RPL7P14, INSM2, CEP44, PCDHGA12, EEF1A1P31, BRD3, CFAP54, CNTLN, GRAMD4P3, AC006946.12, PABIR3, USP46, RP11-64B16.2, KRT18P60, RHOXF2, FLT1, TAS2R15P, TRIM69, RP3-366N23.4, ERLEC1P1, RP11-159H10.1
